Organism: Homo sapiens
Source: DisGeNET, all sources
Class: Disease or Syndrome

Score below 0.1, mostly text-mined (7):
PIK3CD PIK3CA PIK3CB PIK3CG MTOR PTEN B3GAT1

Disease: Activated PI3 kinase delta syndrome
UMLS: C4285730
